developmental and epileptic encephalopathy 93
Homo sapiens, Rat Genome Database disease ontology annotations

A developmental and epileptic encephalopathy characterized by delayed psychomotor development, early-onset refractory seizures, and impaired intellectual development that has material basis in heterozygous mutation in the ATP6V1A gene on chromosome 3q13.31.

Identifier: DOID:0112275
Synonyms: DEE93; IECEE3; infantile or early childhood epileptic encephalopathy 3
Parent terms: is a autosomal dominant disease; is a developmental and epileptic encephalopathy
Evidence codes: IAGP association of genotype and phenotype

Genes annotated directly (1):
- ATP6V1A (ATPase H+ transporting V1 subunit A): IAGP from ClinVar; IAGP from OMIM; IAGP from ClinVar PMID:17576681; 3 more
